Organism: Homo sapiens
Source: ChEA3 tissue library, muscle
Content: genes co-expressed with the factor in samples of this tissue

Co-expressed genes (300):
HOXA10, HOXA11, HOXA6, HOXA7, TTC4, USP10, MSH5-SAPCD1, TBCE, GPS2, MRLN, RP11-486O13.5, CAPN3, MANEAL, POLDIP2, ACOT6, AK1, KDM8, GCSHP5, MRPL46, PINK1, ARIH2, FOXD3, RITA1, ST13, TSSK1A,
RCC1L, SUV39H1, CHTOP, SULT1A4, FTCDNL1, HOXD3, VXN, WFIKKN2, RP11-702H23.2, HOXA3, GCSHP3, MRPS2, NEURL4, SLC37A4, ATP13A5, GPR146, FAM53C, TBC1D14, NCBP2L, THTPA, OR8T1P, NSFL1C, ACR, AC093063.2, CCM2L,
PAIP2, TIRAP, ADSL, C1QTNF9, RP11-574E24.3, COCH, FOXK2, GOLGA7B, RP11-204M4.2, CWC15, AP002884.2, C10orf143, AGAP5, HAUS5, NINJ2, AC131097.4, HOXA4, PCBP1, PSMD7, PPP1R2, SERGEF, RP11-213G2.1, RNF2P1, ZBED1, MAFA,
ZDHHC4, OIP5, UCHL3, KCNE2, MISFA, RP11-505K9.4, PIK3R6, PRR34, TMEM265, CPO, BMS1, VPS52, NARS2, GCSH, RAB28P5, RP11-746M1.8, ZC3HC1, HMGN2P15, TRDC, CCNQ, RP11-795F19.5, RP11-6L6.2, ASCL5, BP-2171C21.2, TDH,
RP11-96L14.7, CCDC192, SMIM2, INCA1, MT1X, TEX12, RP11-506K19.1, MTHFD1, RP11-613H2.1, PCTP, NFATC3, ENSA, AC005255.5, MUC22, GPS2P1, ABHD16A, FKBP4, CYP4F25P, NANOS1, RBFA, NOL12, RP11-50E11.2, KIAA0040, RP11-322E11.6, PABPC4,
AGAP10P, HCG27, ALX3, AP000347.4, KIZ, TTC36, BRMS1L, GFER, FAM238A, BPHL, HSFY2, MCMDC2, GLUD1P3, TRGV3, XXBAC-BPG181B23.6, PTCHD3P1, E2F4, RP11-27I1.4, RP11-96C23.11, CYP4F29P, ACSM5, SKOR1, METTL17, RAB1B, TDRKH,
SPTLC1P1, CDIPTOSP, SPDYE18, TRGV4, RPRD1A, YPEL3, RP11-262H14.11, SPAAR, FAM187B2P, RNASE7, RP11-104G3.2, SYNJ2BP-COX16, SIGLEC6, RNF166, RP11-1221G12.2, RP11-15B24.3, SAPCD1, RP11-73B2.6, DRC11L, TMEM61, NRN1L, CENPV, SFTA2, RP11-131M6.1, C20orf204,
SRD5A2, R3HDM2, RP11-113K21.3, RP11-236F9.2, C15orf61, EMC9, ELOA, SIGLEC22P, UOX, AP4B1, RP11-343C2.9, AC097374.2, RNASE2, HLA-DRB6, LINC00674, EOLA1, C14orf93, RP11-1223D19.2, ULK4P2, RP11-574K11.31, CTD-2285G11.1, GLUD1P6, CYP4F2, C11orf97, MBLAC1,
EEF1DP2, MS4A15, RP5-937E21.8, MAGEB17, MRPL35P3, WDR77, REG3A, GS1-600G8.4, CEACAM20, KRT17P5, RP11-343C2.7, ENHO, FAM25A, NPM1P23, RP4-803A2.2, CPLX3, CYP4A26P, LMAN1L, AC144568.4, AC025263.3, OR5BT1P, AC004381.8, FRG2KP, AC010547.9, OR5BK1P,
RP11-451G4.2, TMEM247, RP11-433C9.3, PPP1R2P1, YTHDF3, RP11-402G3.5, LILRA3, GIMD1, IGHE, TPTE2P3, PSPC1P1, CASP8AP2, AGAP13P, RP11-496H1.1, RP11-322N21.2, EIF2B2, SAA2-SAA4, VPS11, GJB4, FAM25BP, XX-FW81066F1.2, SLC38A3, C3orf85, CTC-479C5.6, AC243587.1,
HMGN2P5, RP5-1061H20.3, ENPP7P3, RP3-465N24.5, PGBD4P3, TRGV2, DCUN1D2, APIP, SNX20, PDZK1P1, C6orf47, PDPR, MRPL9, EIF4ENIF1, ANTXRLP1, RP11-844P9.2, RP11-551L14.8, XXBAC-BPG32J3.20, DEFB131A, RP11-586K12.13, IMP3, LGALS9, OR5H5P, SNX18P26, RPS6KB2,
RNF186, ANTXRL, TEX21P, CLEC20A, IMPA1P1, RNY4P13, RP11-369J21.13, PFN1P3, NME2P1, DEFB109B, KRTAP5-2, AC003958.1, KRT41P, GALNT11, RNASE3, RP11-84A14.6, WHR1B, RRN3, CTD-2547E10.6, ANKRD62P1, HNRNPCP2, RP11-69H7.2, PPP2R2D, ESRRAP2, EEF1D

Transcription factor: HOXA9 (homeobox A9)
